Organism: Schizosaccharomyces pombe
Source: PomBase single-locus phenotype annotations

Genes whose perturbation gives this phenotype (24):
- acb1 (acyl-coenzyme A binding protein): acb1delta (deletion, Substance quantification) PMID:35658118
- bot1 (mitochondrial ribosomal protein subunit S45): bot1-GFP (fusion_or_chimera, Not assayed or wild type, Substance quantification) PMID:18245278
- coq10 (ubiquinone-binding protein Coq10): coq10-L63A,W104A (amino_acid_mutation, Not assayed or wild type, Substance quantification) PMID:19120452; coq10-W104A (amino_acid_mutation, Not assayed or wild type, Substance quantification) PMID:19120452; coq10-L63A (amino_acid_mutation, Not assayed or wild type, Substance quantification) PMID:19120452; 1 more
- coq12 (NADH-dependent flavin oxidoreductase): coq12delta (deletion, cell growth assay) PMID:18665268
- coq3 (hexaprenyldihydroxybenzoate methyltransferase Coq3): coq3delta (deletion, Substance quantification) PMID:18808426
- coq4 (ubiquinone biosynthesis protein Coq4): coq4delta (deletion, cell growth assay) PMID:18665268
- coq7 (ubiquinone biosynthesis protein Coq7): coq7delta (deletion, Substance quantification) PMID:18808426; coq7delta (deletion, Substance quantification) PMID:23832353
- coq8 (protein kinase COQ8): coq8delta (deletion, Other) PMID:8668131
- cox6 (cytochrome c oxidase subunit VI): cox6delta (deletion, cell growth assay) PMID:18665268; cox6delta (deletion, Substance quantification) PMID:37164017
- cyc1 (cytochrome c): cyc1delta (deletion, cell growth assay) PMID:18808426; cyc1delta (deletion, Substance quantification) PMID:23832353; cyc1delta (deletion, Substance quantification) PMID:19120452
- cyc3 (cytochrome c heme lyase): cyc3delta (deletion, cell growth assay) PMID:18665268
- dnm1 (dynamin-related GTPase Dnm1): dnm1delta (deletion, Substance quantification) PMID:19373772
- dps1 (decaprenyl diphosphate synthase subunit Dps1): dps1delta (deletion, cell growth assay) PMID:18665268; dps1delta (deletion, Substance quantification) PMID:19120452
- fxn1 (frataxin): fxn1+ (wild_type, Overexpression, Substance quantification) PMID:24997422; fxn1delta (deletion, Substance quantification) PMID:23115244
- gpa2 (heterotrimeric G protein alpha-2 subunit Gpa2): gpa2-R176H (amino_acid_mutation, Not assayed or wild type, Substance quantification) PMID:19266076
- msp1 (dynamin family GTPase Msp1): msp1-P300S (amino_acid_mutation, Not assayed or wild type, cell growth assay) PMID:27664110
- oxa102 (translocase Oxa101): oxa102delta (deletion, Other) PMID:10712694
- pgr1 (glutathione reductase Pgr1;glutathione-disulfide reductase Pgr1): pgr1+ (wild_type, Knockdown, Substance quantification) PMID:16950927
- php2 (CCAAT-binding factor complex subunit Php2): php2delta (deletion, Substance quantification) PMID:23832353
- ppr10 (protein Ppr10): ppr10delta (deletion, Substance quantification) PMID:42489909
- ptc4 (mitochondrial serine/threonine protein phosphatase PP2C catalytic subunit Ptc4): ptc4delta (deletion, Substance quantification) PMID:22139357; ptc4-R8A,R10A,R27A (amino_acid_mutation, Not assayed or wild type, Substance quantification) PMID:22139357; ptc4-deltaN1-28 (partial_amino_acid_deletion, Not assayed or wild type, Substance quantification) PMID:22139357
- pyk1 (pyruvate kinase): pyk1-T343A (amino_acid_mutation, Not assayed or wild type, Substance quantification) PMID:32319721
- SPOM_SPAC12B10.01C (ubiquitin-protein ligase E3): hul6delta (deletion, Substance quantification) PMID:42489909
- sty1 (mitogen-activated protein kinase Sty1): sty1delta (deletion, Substance quantification) PMID:22139357

Phenotype: decreased oxygen consumption during vegetative growth
A cellular process phenotype observed in the vegetative growth phase of the life cycle in which the amount of oxygen consumed by cells in a given time is lower than in wild type.
Identifier: FYPO:0002009
Synonyms: reduced oxygen consumption during vegetative growth
Parent terms: is a cellular metabolism phenotype during vegetative growth
